Organism: Homo sapiens
Source: Harmonizome dataset DGIdb Drug Targets 2026
Set type: drug
Association: protein-drug associations by data aggregation and curation
Measurement: association by data aggregation

Genes (14):
- PTPRB (protein tyrosine phosphatase receptor type B)
- FLT4 (fms related receptor tyrosine kinase 4)
- FLT1 (fms related receptor tyrosine kinase 1)
- CSF1R (colony stimulating factor 1 receptor)
- PDGFRB (platelet derived growth factor receptor beta)
- PDGFRA (platelet derived growth factor receptor alpha)
- FRK (fyn related Src family tyrosine kinase)
- KDR (kinase insert domain receptor)
- STK3 (serine/threonine kinase 3)
- KIT (KIT proto-oncogene, receptor tyrosine kinase)
- RPS6KB1 (ribosomal protein S6 kinase B1)
- EGFR (epidermal growth factor receptor)
- NFE2L2 (NFE2 like bZIP transcription factor 2)
- AR (androgen receptor)

Set: VATALANIB
Link: https://dgidb.org/results?searchType=drug&searchTerms=VATALANIB
